Organism: Homo sapiens
Source: Harmonizome dataset GeneSigDB Published Gene Signatures
Set type: PubMedID
Association: gene-PubMedID associations by PubMedID of publication reporting gene signature
Measurement: association by data aggregation

Genes (26):
- ALG8 (ALG8 alpha-1,3-glucosyltransferase)
- ATP5PD (ATP synthase peripheral stalk subunit d)
- CCT2 (chaperonin containing TCP1 subunit 2)
- CDKN1B (cyclin dependent kinase inhibitor 1B)
- COX5B (cytochrome c oxidase subunit 5B)
- DGAT1 (diacylglycerol O-acyltransferase 1)
- EDNRB (endothelin receptor type B)
- FGFR1 (fibroblast growth factor receptor 1)
- GCNT1 (glucosaminyl (N-acetyl) transferase 1)
- LMBRD2 (LMBR1 domain containing 2)
- LTV1 (LTV1 ribosome biogenesis factor)
- MANBA (mannosidase beta)
- MOXD1 (monooxygenase DBH like 1)
- MPPE1 (metallophosphoesterase 1)
- NENF (neudesin neurotrophic factor)
- NFYC (nuclear transcription factor Y subunit gamma)
- NRDC (nardilysin convertase)
- PTGES2 (prostaglandin E synthase 2)
- RGS3 (regulator of G protein signaling 3)
- RPS6KA3 (ribosomal protein S6 kinase A3)
- SLC43A3 (solute carrier family 43 member 3)
- TBC1D32 (TBC1 domain family member 32)
- TMEM87B (transmembrane protein 87B)
- TRPV2 (transient receptor potential cation channel subfamily V member 2)
- VSIR (V-set immunoregulatory receptor)
- ZCCHC7 (zinc finger CCHC-type containing 7)

Gene list: 19530251_suppinfo1
Study: PMID:19530251
Link: http://genesigdb.org/genesigdb/signaturedetail.jsp?signatureId=19530251_suppinfo1
